Phenotype: histone H3K27 monomethyltransferase activity
Species: Danio rerio
Database: ZFIN single-gene phenotypes, by affected structure or process
Description: Catalysis of the reaction: L-lysyl27-[histone H3] + S-adenosyl-L-methionine = H+ + N6-methyl-L-lysyl27-[histone H3] + S-adenosyl-L-homocysteine. This reaction is the addition of a single methyl group to the unmethylated lysine residue at position 27 of histone H3, producing histone H3K27me.
Identifier: GO:0140953
Synonyms: histone H3-K27 monomethylase activity; histone H3K27 monomethylase activity; histone lysine N-monomethyltransferase activity (H3-K27 specific)
Parent terms: is a histone H3K27 methyltransferase activity
Aspect: molecular function

Genes whose perturbation gives this phenotype (1):
- ezh2 (enhancer of zeste 2 polycomb repressive complex 2 subunit): (decreased occurrence) ezh2<sa1199/sa1199> ZDB-PUB-180223-19
